Organism: Saccharomyces cerevisiae S288C
Source: Gene Ontology annotations
Aspect: molecular function
Evidence codes: EXP inferred from experiment; IBA biological aspect of ancestor; IDA direct assay; IEA electronic annotation; IGI genetic interaction; IMP mutant phenotype; RCA reviewed computational analysis

Genes annotated directly (2):
- CKI1: enables, IGI with EKI1 PMID:10329685; IMP PMID:10329685; IDA PMID:2536698; IMP PMID:2536698; 5 more
- EKI1: enables, IDA PMID:10329685; IGI with CKI1 PMID:10329685; IBA; IEA

GO term: choline kinase activity
Catalysis of the reaction: ATP + choline = ADP + choline phosphate + 2 H+.
Identifier: GO:0004103
Parent terms: is a kinase activity; is a phosphotransferase activity, alcohol group as acceptor
